GO term: 5'-flap endonuclease activity
Species: Candidozyma auris
Database: Gene Ontology annotations
Description: Catalysis of the cleavage of a 5' flap structure in DNA, but not other DNA structures; processes the 5' ends of Okazaki fragments in lagging strand DNA synthesis.
Identifier: GO:0017108
Synonyms: 5' flap endonuclease activity
Parent terms: is a DNA endonuclease activity, producing 5'-phosphomonoesters; is a flap endonuclease activity
Aspect: molecular function
Evidence codes: IEA electronic annotation

Genes annotated directly (1):
- CJI97_002214: enables, IEA
